Organism: Homo sapiens
Source: ChEA3 tissue library, retina
Content: genes co-expressed with the factor in samples of this tissue

Co-expressed genes (300):
BCAT2, OGFR, PRPF31, CHMP1A, CSNK1G2, ARFGAP1, IRF3, APRT, ADRM1, NAA10, ZNF512B, PES1, TRADD, SLC2A4RG, POLR2E, CENPB, ZNF335, BCL2L12, ARF5, TYK2, RGS19, TWF2, POFUT1, GSS, CTU2,
TAF6, POLRMT, EEF1D, SIX5, TRABD, TRIP10, NELFB, UNC45A, RANGAP1, SPATA2L, RFXANK, APEH, GRWD1, EIF6, IKBKG, TSSK6, ABHD17A, ADISSP, ACSF2, AXIN1, ELL, SIRT7, PNPLA6, XYLT2, AGPAT2,
ITPA, TBC1D9B, NOSIP, CCDC102A, DECR2, EMD, NMRAL1, CORO1B, SPR, ICAM3, COASY, SIRT6, GFER, BORCS8-MEF2B, CTDP1, AMDHD2, CIB1, LIME1, PNKP, DHX34, SLC8B1, PSMA7, GSDMD, TPD52L2, ELK1,
ASL, HMG20B, FDX2, FPGS, CEP131, CCDC61, UBL4A, ARHGEF1, TRAF7, RUVBL2, CC2D1B, PHB1, RPS2, GMEB2, LMF2, SLC39A1, CAPN1, HOMER3, TRMT2A, APEX2, CNOT12, TMEM102, PACSIN3, MROH6, TRIM28,
NFKB2, FZR1, TMEM187, TMEM161A, VPS9D1, PRDX5, PTBP1, HSD17B10, MAP2K2, RBM42, EIF3G, MPG, FBF1, PPP1CA, NADK, APMAP, HGS, RALY, DRG2, CLCN7, BCAP31, RAB34, PLEKHM2, SLC52A2, DDX54,
POLR3H, SLC35A2, ARHGEF18, RPS6KA4, TBL3, RTEL1-TNFRSF6B, ARFRP1, PLEKHF1, JOSD2, PRKD2, TLCD1, TFE3, MRPL12, MAP3K11, IFI35, SCRIB, HAUS7, MRPL28, CTB-50L17.10, GNB2, S100A13, TSEN34, MAPK12, EPS8L2, NOB1,
PSMB8, PRKCSH, POLD1, TNIP1, RBCK1, MBD3, NOC2L, IQSEC2, WDR18, PPM1F, GFUS, GPX1, WDR46, RTEL1, TRPC4AP, ATG101, CH507-9B2.5, KRT18, CTSA, YIF1B, YDJC, R3HDM4, UROD, NOL12, ZNF282,
POLDIP2, PLEC, RAB1B, RITA1, GNA12, MGAT4B, STRN4, TSPAN17, U2AF2, PIGT, PIEZO1, ZNF205, RPL8, PLP2, UNC93B1, CPNE1, MVB12A, DNM2, COMMD5, C19orf47, RER1, RHBDF2, HSPBP1, SNRPA, PIGQ,
HDAC7, BRMS1, CDK16, LTBP4, SYMPK, CEBPB, SNAPC2, PLOD3, MRGBP, TMCO4, PSMB10, MAF1, RBM10, ERCC1, RHOC, TEN1, PLIN3, GALE, AHCY, EEF2, EDC4, KDM5C, S100A6, C19orf48P, SDF4,
PIM3, ARMC7, BCAR1, SEC13, KIF1C, CDPF1, FAM174C, SBNO2, ZNF668, HSF1, SLC25A39, SMOX, EPHB4, NCLN, STX10, TCF25, VAC14, SLC10A3, DAPK3, CAPNS1, PRELID1, GIPC1, BABAM1, COMT, CCDC22,
PPAN, TRIP6, ENTPD6, MRPL4, HDAC10, DNASE1L1, KEAP1, SUN2, RAB40C, TMEM86B, WDR45, ABCB8, DDOST, SIPA1, SKIC2, ECHS1, ABCF2, RPS21, EXOC3, AIFM2, MOV10, PLEKHH3, KPTN, PPP4C, NME4,
RABL6, MRPS12, CRAT, RPUSD1, RP4-583P15.15, KIF7, KCNJ5-AS1, SELENOO, ELOVL1, SYDE1, RRP1, HRAS, UBXN1, FTSJ1, CISD3, CYFIP1, ABHD16B, WDR4, SZRD1, ZNF579, FRMD8, MCIDAS, SHROOM1, MTG2, MYDGF

Transcription factor: ZGPAT (zinc finger CCCH-type and G-patch domain containing)
